Disease: Radiculopathy
Species: Homo sapiens
Database: DisGeNET, all sources
UMLS: C0700594
Class: Disease or Syndrome

Score 0.1 to 0.3 (3):
- TNF (tumor necrosis factor)
- ERBB4 (erb-b2 receptor tyrosine kinase 4)
- SPP1 (secreted phosphoprotein 1)

Score below 0.1, mostly text-mined (22):
- AMH (anti-Mullerian hormone)
- LEP (leptin)
- GDF6 (growth differentiation factor 6)
- APRT (adenine phosphoribosyltransferase)
- AQP4 (aquaporin 4)
- AVPR2 (arginine vasopressin receptor 2)
- CSF2 (colony stimulating factor 2)
- CTSL (cathepsin L)
- FN1 (fibronectin 1)
- MTOR (mechanistic target of rapamycin kinase)
- GAP43 (growth associated protein 43)
- LAMC2 (laminin subunit gamma 2)
- LBP (lipopolysaccharide binding protein)
- MFAP1 (microfibril associated protein 1)
- NGF (nerve growth factor)
- PDE2A (phosphodiesterase 2A)
- TAC1 (tachykinin precursor 1)
- KLK8 (kallikrein related peptidase 8)
- PDGFC (platelet derived growth factor C)
- NLN (neurolysin)
- NLRP3 (NLR family pyrin domain containing 3)
- MIR204 (microRNA 204)
